transcription coactivator activity
Candida dubliniensis CD36, Gene Ontology annotations

A transcription coregulator activity that activates or increases the transcription of specific gene sets via binding to a DNA-binding transcription factor at a specific genomic locus, either on its own or as part of a complex. Coactivators often act by altering chromatin structure and modifications. For example, one class of transcription coactivators modifies chromatin structure through covalent modification of histones. A second class remodels the conformation of chromatin in an ATP-dependent fashion. A third class modulates interactions of DNA-bound DNA-binding transcription factors with other transcription coregulators. A fourth class of coactivator activity is the bridging of a DNA-binding transcription factor to the general (basal) transcription machinery. The Mediator complex, which bridges sequence-specific DNA binding transcription factors and RNA polymerase, is also a transcription coactivator.

Identifier: GO:0003713
Synonyms: transcription co-activator activity
Parent terms: is a transcription coregulator activity
Aspect: molecular function
Evidence codes: IEA electronic annotation

Genes annotated directly: enables, IEA (7):
CD36_16230, CD36_16900, CD36_19090, CD36_40450, CD36_86120, CD36_86980, MED17
